# cortical cytoskeleton organization (GO:0030865)

Organism: Caenorhabditis elegans
Source: WormEnrichr library Coexpression Predicted GO Biological Process 2018
Set type: genes predicted for the term from their co-expression with genes already linked to it

Genes (178):
wwp-1, rga-3, par-3, gld-3, prp-8, rin-1, wapl-1, sep-1, let-526, mex-5, npp-8, msh-6, depd-5, rrf-3, pig-1, wee-1.3, hrpa-1, rha-1, sur-2, math-33, apc-17, wnk-1, wago-4, let-711, tpxl-1,
asd-1, vab-1, ints-2, unc-101, num-1, nmy-2, gld-2, unc-71, mys-2, dna-2, pqn-51, icp-1, clk-2, vbh-1, zyg-9, lin-13, swsn-1, taf-2, gld-4, cpb-3, set-9, hsf-1, sqv-5, hrde-1, pqe-1,
dog-1, hmp-2, cye-1, smc-4, jmjd-2, unc-40, apr-1, xpo-1, meg-2, mel-11, tol-1, mex-1, klp-19, mrp-7, scc-2, cdc-48.1, trr-1, athp-2, xpc-1, mei-1, M04F3.5, ints-1, ssl-1, taf-6.2, fcho-1,
ced-3, sftb-1, scc-1, mes-4, spr-5, algn-8, ani-1, efa-6, nos-1, evl-18, rsa-2, ced-9, puf-6, npp-3, apx-1, top-2, emb-5, imb-3, szy-20, lat-1, lin-36, mrck-1, tam-1, phf-10, snrp-200,
chin-1, ama-1, him-1, lin-54, cbp-1, eel-1, wve-1, arid-1, dscc-1, ntl-9, ccz-1, mcd-1, ect-2, egl-27, samp-1, nos-3, scc-3, cmtr-1, isw-1, tbc-2, pole-1, fsn-1, ulp-2, pup-2, mbk-2,
rme-2, xpo-2, nhl-2, set-16, ztf-8, pbrm-1, pola-1, grld-1, cgh-1, sam-10, atm-1, ced-4, Y57A10A.31, npp-7, let-418, gla-3, sel-5, pie-1, tsen-54, par-4, K12D12.5, wdr-20, rict-1, npp-21, ccr-4,
tbc-20, csk-1, orc-1, cyk-4, spk-1, hcp-1, npp-9, zwl-1, sup-17, srgp-1, sinh-1, mrp-4, hcp-6, mre-11, npp-14, rnp-8, kin-4, npp-6, npp-10, glp-1, daf-18, ced-5, capg-1, sec-31, mut-7,
mel-28, ubr-5, lex-1
